GO term: GINS complex
Species: Xenopus tropicalis
Database: Gene Ontology annotations
Description: A heterotetrameric protein complex that associates with replication origins, where it is required for the initiation of DNA replication, and with replication forks.
Identifier: GO:0000811
Synonyms: Go, Ichi, Ni and San complex
Parent terms: is a DNA replication preinitiation complex; part of nuclear chromosome
Aspect: cellular component
Evidence codes: IBA biological aspect of ancestor; IEA electronic annotation

Genes annotated directly: part of, IEA; IBA (4):
gins1, gins2, gins3, gins4
